Carotid Intimal Medial Thickness 1
Rattus norvegicus, Rat Genome Database disease ontology annotations

Identifier: DOID:9005782
Synonyms: CIMT1; IMT1; Intimal Medial Thickness of Internal Carotid Artery
Parent terms: is a atherosclerosis
Evidence codes: ISO sequence orthology

Genes annotated directly (1):
- Pparg (peroxisome proliferator-activated receptor gamma): ISO from ClinVar PMID:25157153
